# protein destabilization (GO:0031648)

Organism: Danio rerio
Source: FishEnrichr library GO Biological Process GeneRIF Predicted zscore
Set type: genes predicted for the term from their co-expression with genes already linked to it

Genes (100):
ackr3b, actn2b, adgra2, alcama, bmp10, boc, cdh2, cdh5, cdkn1ca, cdon, col18a1a, col4a5, col4a6, crabp2a, cyp26b1, dag1, dla, dld, dlx3b, dtnba, efnb2b, epha4a, ephb4a, fbn3, fgf3,
fgfr2, foxc1a, fras1, frem1a, frem1b, fzd7a, fzd8a, gas6, gata4, gata5, gata6, gli1, gli2a, gli2b, greb1, her2, hmcn2, hoxd4a, hsp90aa1.1, hspb7, igf2bp1, inppl1a, ism1, jam3b, jun,
lama1, lamb1a, ldb3a, lepr, lrrc39, mcamb, mef2ca, meis1b, meis3, meox1, mical2a, mmp15b, msgn1, msrb3, myf5, myh10, myo18ab, net1, nkx2.7, nog2, notch1b, nppa, plod1a, popdc1, popdc2,
ppp2r3a, qkia, quob, rbm24a, rgs4, rnf207b, rock2a, sfrp5, slit3, smad1, smo, sox4a, sox5, sox9a, tbx5a, tgfb3, tnnt2a, tpm4a, unc45b, vclb, wls, wnt16, wnt5b, yap1, zeb1b
